Transcription factor: ZNF454 (zinc finger protein 454)
Species: Homo sapiens
Database: ChEA3 tissue library, other lower GI
Content: genes co-expressed with the factor in samples of this tissue

Co-expressed genes (300):
SMIM10 CIBAR1 PCDHB5 DUSP11 PHOSPHO2 TRAM1L1 CDC40 HPF1 RBM44 DUSP12 ABITRAM CDO1 CPEB1 GSTA4 TAF7L ZFAND1 ARL14EP CHIC2 SKA2 EXOSC3 CEP290 ZNF230 AC110615.1 THAP1 DTWD1
PDCD6IPP1 IFTAP ORC5 C11orf58 NUDT10 METAP1D PYHIN1 ZSCAN23 ATF1 EID1 RNMT DPM1 TAFA2 DUX4L26 PMS1 ZNF781 C8orf88 RFC5 POLR1F PARP11 SPATA7 KIAA1586 SYN3 RUNX1T1 RAB28
SLFN12 CBX1 RBMX TMEM100 TBC1D19 RP11-1099M24.7 KRR1 PCGF6 NOC3L PSMD12 HSD17B7 RNF212 ACSS3 U2SURP EID3 KRABD5 EBF1 ZNF501 ANKRD42 TMEM218 PLAAT5 CNTLN APH1B GABRA3 KIF25
NSL1 MYO16 GOPC TMC1 GPR135 ARL6 IFT81 SYCP2 DADB-127H9.10 PCNPP1 NAP1L1 ECM2 PRDM6 NIFK RP4-635E18.9 GS1-124K5.2 MRPL50 ZC2HC1A CLEC2B DEMA1 PHF6 LTV1 TMOD4 HSF2 UTP23
NUFIP1 EXTL2 FAM169BP UFSP2 VBP1 SSB SPMIP2 GPS2P2 CEP15 FANCM LMO4 UBE2V2 MSL3B SIKE1 ZNF624 PLA2G7 TICAM2 MSANTD4 BTF3L4 ZNF214 ATP8A2 TCEAL7 WDR35 PRDM14 LRRCC1
TBPL1 MAK16 SSR3 ZNF641 PSMA3 GLRB SMN2 C4orf46 ZNF682 C1orf52 MBIP NIPSNAP3B GAR1 HIKESHI ZNF563 ATPSCKMT MICU3 GSPT2 CSTF3 C8orf89 RP11-480N24.4 PCDHB16 ARHGEF33 ZNF610 MRPL19
GLMN LPAR6 PIGF ZNF239 TMEM237 RPL21 GABPB1 FGFR1OP2 C5orf24 PPP6C CNKSR2 NUDCD1 ZBED8L DCUN1D5 CDADC1 FAM78B KBTBD6 MZT1 TSNAX TIMM21 AC108479.2 HMGB1 ZBED5 RFXAP TRMT13
ZNF429 ASNSD1 FOXD4L5 ZNF730 SDHAF3 RGS7BP TAS2R10 METTL4 LZTFL1 SMC5 C1orf54 RP11-380G5.3 TRA2B TMEM267 STK3 PPIL4 GFM1 ZBED8 PPFIA2 C7orf25 DNAJC12 VWC2 NIPSNAP2 SPATA2P1 CUL5
TLE4 EXOSC8 ZNF257 PCDHB3 RP11-762H8.2 DEFB124 RP11-405L18.4 FKBP7 ZFP69 DMGDH VMA21 TMEM126B COQ2 CEP83 TCERG1 RPGRIP1L RRP8 TM2D3 POLE2 MAMSTR GNG10 EIF1AX BRMS1L NAALAD2 YAE1
ZNF729 KLLN GCFC2 ASPHD1 USP27X MARK2P9 PCDHA10 PPWD1 FAM185A SPIN3 TEFM TMEM60 DHX29 TXNDC9 DAMA-236L13.20 MBLAC2 ARL13B PCDHB4 PRTFDC1 AC116050.1 ELOVL4 RCC2P3 ALG1L5P RP11-1H8.4 HOXA9
PSMG1 BTBD10P1 ZNF334 CTAG1B BBS7 RP1-191J18.65 MTBP PCDHB18P RP11-536P16.5 LDB2 ZNF85 MTND4P26 KRT82 ELP4 NLRP4 CDC37L1 SYT1 PRKAG3 RP11-104H15.12 MOXD1 ZNF658 PCMTD1P1 CTAG1A ZNF680 ABCB10P3
YBX1P7 CKAP2 CEP85L FEN1P1 PAK3 ERI1 RIOK1 KCNIP1 MYBL1 IFT25 AC004938.5 KRABD4 TM2D1 KLRC4 PURG CENPH TMEM167A RPL7P17 WNT2 FANCL RAB6C VN2R19P RBM7 RP11-724O16.1 MTNAP1
